GO term: presynaptic membrane assembly
Species: Sus scrofa
Database: Gene Ontology annotations
Description: The aggregation, arrangement and bonding together of a set of components to form a presynaptic membrane, including any proteins associated with the membrane, but excluding other cellular components. A presynaptic membrane is a specialized area of membrane of the axon terminal that faces the plasma membrane of the neuron or muscle fiber with which the axon terminal establishes a synaptic junction.
Identifier: GO:0097105
Synonyms: pre-synaptic membrane assembly
Parent terms: is a membrane assembly; is a presynaptic membrane organization; part of presynapse assembly
Child terms with annotated genes: neurexin clustering involved in presynaptic membrane assembly (1)
Aspect: biological process
Evidence codes: IBA biological aspect of ancestor; IEA electronic annotation

Genes annotated directly (3):
- NLGN3 (neuroligin 3): involved in, IBA
- NLGN1 (neuroligin 1): involved in, IEA
- LRP4 (LDL receptor related protein 4): involved in, IEA
